GO term: amine transmembrane transporter activity
Species: Saccharomyces cerevisiae S288C
Database: Gene Ontology annotations
Description: Enables the transfer of amines, including polyamines, from one side of a membrane to the other. Amines are organic compounds that are weakly basic in character and contain an amino (-NH2) or substituted amino group.
Identifier: GO:0005275
Synonyms: amine/polyamine transmembrane transporter activity; amino acid-polyamine transmembrane transporter activity
Parent terms: is a transmembrane transporter activity
Child terms with annotated genes: ethanolamine transmembrane transporter activity (1)
Aspect: molecular function
Evidence codes: IBA biological aspect of ancestor; IMP mutant phenotype

Genes annotated directly (1):
- DTR1 (Dtr1p): enables, IMP PMID:12455697; IBA

Further genes annotated to more specific terms (1):
- HNM1 (Hnm1p)
